Disease: autosomal dominant nonsyndromic hearing loss 56
Species: Homo sapiens
Database: GenCC gene-disease validity submissions
Identifier: MONDO:0014283

Genes (1):
- TNC (tenascin C): limited (autosomal dominant, Labcorp Genetics (formerly Invitae)) PMID:282782 PMID:282792; moderate (autosomal dominant, PanelApp Australia) PMID:23936043 PMID:33763067
